# Intersex Conditions

Organism: Homo sapiens
Source: DisGeNET, all sources
Class: Congenital Abnormality

Score 0.3 or more (5):
AKR1C1, AKR1C2, HSD17B3, LHCGR, AKR1C3

Score below 0.1, mostly text-mined (4):
AMH SRY CST9L CST9

UMLS: C2930618
